GO term: acetyl-CoA transmembrane transport
Species: Canis lupus familiaris
Database: Gene Ontology annotations
Description: The process in which acetyl-CoA is transported across a membrane. Acetyl-CoA is a derivative of coenzyme A in which the sulfhydryl group is acetylated; it is a metabolite derived from several pathways (e.g. glycolysis, fatty acid oxidation, amino-acid catabolism) and is further metabolized by the tricarboxylic acid cycle. It is a key intermediate in lipid and terpenoid biosynthesis.
Identifier: GO:0035348
Synonyms: acetyl-CoA membrane transport
Parent terms: is a acetyl-CoA transport; is a purine-containing compound transmembrane transport
Aspect: biological process
Evidence codes: IBA biological aspect of ancestor; IEA electronic annotation

Genes annotated directly (1):
- SLC33A1 (solute carrier family 33 member 1): involved in, IEA; IBA
